Disease: retinitis pigmentosa 4
Species: Caenorhabditis elegans
Database: Alliance of Genome Resources disease annotations
Description: A retinitis pigmentosa that has material basis in mutation in the RHO gene on chromosome 3q22.
Identifier: DOID:0110372
Synonyms: rhodopsin-related retinitis pigmentosa; RP4
Parent terms: is a autosomal dominant disease; is a autosomal recessive disease; is a retinitis pigmentosa
Evidence codes: IEA electronic annotation

Associated genes (1):
- sro-1 (G-protein coupled receptors family 1 profile domain-containing protein): implicated via orthology, IEA based on Rho (Mmu), ninaE (Dme)
